Organism: Danio rerio
Source: Gene Ontology annotations
Aspect: molecular function
Evidence codes: IEA electronic annotation

Genes annotated directly (1):
- prdx1: enables, IEA

GO term: thioredoxin-dependent peroxiredoxin activity
Catalysis of the reaction: [thioredoxin]-dithiol + a hydroperoxide = [thioredoxin]-disulfide + an alcohol + H2O.
Identifier: GO:0140824
Parent terms: is a peroxiredoxin activity
Child terms with annotated genes: thioredoxin peroxidase activity (1)
